# Kaposi's sarcoma

Organism: Rattus norvegicus
Source: Rat Genome Database disease ontology annotations
Evidence codes: ISO sequence orthology

A connective tissue cancer that derives from lymphatic endothelium, and derives from spindle cells, results in formation of vascular channels that fill with blood cells, has material basis in Human herpesvirus 8 (Rhadinovirus humangamma8).

Genes annotated directly (5):
- Bptf (bromodomain PHD finger transcription factor): ISO from CTD; ISO from OMIM; ISO from ClinVar PMID:28492532
- Fgfr2 (fibroblast growth factor receptor 2): ISO PMID:18804962
- Il6 (interleukin 6): ISO from CTD; ISO from OMIM
- Pik3cg (phosphatidylinositol-4,5-bisphosphate 3-kinase, catalytic subunit gamma): treatment, ISO PMID:21665152
- Tp53 (tumor protein p53): ISO from GAD PMID:15118671

Further genes annotated to more specific terms (2):
- Fgf2 (fibroblast growth factor 2)
- Bcl2 (BCL2, apoptosis regulator)

Identifier: DOID:8632
Synonyms: Kaposi sarcoma; Kaposis sarcoma; multiple idiopathic pigmented hemangiosarcoma
Parent terms: is a sarcoma; is a connective tissue cancer; is a Herpesviridae Infections; is a Vascular Tissue Neoplasms
Child terms with annotated genes: Kaposiform Hemangioendothelioma (1); AIDS-Related Kaposi Sarcoma (1)
